Organism: Mus musculus
Source: Enrichr library KOMP2 Mouse Phenotypes 2022
Set type: genes associated with a phenotype
Resource: https://www.mousephenotype.org/

Genes (15):
- Setmar (SET domain without mariner transposase fusion)
- Uhrf1 (ubiquitin-like, containing PHD and RING finger domains, 1)
- Mysm1 (myb-like, SWIRM and MPN domains 1)
- Peds1 (plasmanylethanolamine desaturase 1)
- Frmd5 (FERM domain containing 5)
- Slc30a8 (solute carrier family 30 (zinc transporter), member 8)
- Epc2 (enhancer of polycomb homolog 2)
- Asns (asparagine synthetase)
- Trnt1 (tRNA nucleotidyl transferase, CCA-adding, 1)
- Retreg3 (reticulophagy regulator family member 3)
- Arhgap25 (Rho GTPase activating protein 25)
- Slc9a8 (solute carrier family 9 (sodium/hydrogen exchanger), member 8)
- Cadm1 (cell adhesion molecule 1)
- Slc16a2 (solute carrier family 16 (monocarboxylic acid transporters), member 2)
- Nfya (nuclear transcription factor-Y alpha)

Set: Abnormal Retina Pigmentation (MP:0005103)
